# triglyceride-rich lipoprotein particle remodeling

Organism: Canis lupus familiaris
Source: Gene Ontology annotations
Aspect: biological process
Evidence codes: IEA electronic annotation

The acquisition, loss or modification of a protein or lipid within a triglyceride-rich lipoprotein particle, including the hydrolysis of triglyceride by lipoprotein lipase, with the subsequent loss of free fatty acid, and the transfer of cholesterol esters to a triglyceride-rich lipoprotein particle by cholesteryl ester transfer protein (CETP), with the simultaneous transfer of triglyceride from a triglyceride-rich lipoprotein particle.

Genes annotated directly (1):
- APOA2 (apolipoprotein A2): involved in, IEA

Further genes annotated to more specific terms (6):
APOE LIPC APOH APOA4 LPL APOC2

Identifier: GO:0034370
Synonyms: triacylglycerol-rich lipoprotein particle remodeling; triacylglycerol-rich lipoprotein particle remodelling; triglyceride-rich lipoprotein particle remodelling
Parent terms: is a plasma lipoprotein particle remodeling
Child terms with annotated genes: chylomicron remodeling (3); very-low-density lipoprotein particle remodeling (5)
